Organism: Mus musculus
Source: Mouse Genome Informatics, Mammalian Phenotype annotations of single-gene genotypes

Genes whose perturbation gives this phenotype (4):
- Irf1 (interferon regulatory factor 1): Irf1<tm1Cwe>/Irf1<tm1Cwe> PMID:12807824
- Traj18 (T cell receptor alpha joining 18): Traj18<tm1.1Kro>/Traj18<tm1.1Kro> PMID:26075912
- Riox2 (ribosomal oxygenase 2): Riox2<tm1Mtsun>/Riox2<tm1Mtsun> PMID:23748603
- Stat6 (signal transducer and activator of transcription 6): Stat6<tm1Gru>/Stat6<tm1Gru> PMID:9500796

Further genes annotated to more specific terms (29):
Card11, Ccr3, Cd19, Cd28, Clec4a2, Colgalt2, Cxcl16, Fcer1a, Foxp3, Gata1, Gimap5, Gnai2, Hexb, Icos, Il2, Il27ra, Il4ra, Map3k14, Mta2, Nfatc2ip, Nlrp3, Pip4k2c, Ppia, Prap1, Rasal3,
Relb, Slc6a14, Tslp, Zfp35

Phenotype: abnormal circulating interleukin-4 level
anomaly in the amount in the blood of a soluble factor produced by activated T-cells that induces the expression of MHC class II genes and FC receptors on B-cells and causes their proliferation and differentiation; it also acts on T-cells, mast cells and several other hematopoietic lineage cells
Identifier: MP:0008601
Synonyms: abnormal circulating B cell stimulatory factor-1 level; abnormal circulating B-cell growth factor-1 level; abnormal circulating B-cell growth factor-I level; abnormal circulating B-cell proliferating factor level; abnormal circulating B-cell stimulating factor-1 level; abnormal circulating B-cell stimulatory factor 1 level
Parent terms: is a abnormal circulating interleukin level; is a abnormal interleukin-4 level
Child terms with annotated genes: increased circulating interleukin-4 level (14); decreased circulating interleukin-4 level (16)
